# osteogenesis imperfecta type 11

Organism: Mus musculus
Source: Alliance of Genome Resources disease annotations
Evidence codes: IEA electronic annotation

An osteogenesis imperfecta that has material basis in mutation in the FKBP10 gene on chromosome 17q21.

Associated genes (1):
- Fkbp10 (FK506 binding protein 10): implicated via orthology, IEA based on FKBP10 (Hsa)

Identifier: DOID:0110351
Synonyms: OI11; OI, type XI; osteogenesis imperfecta type XI
Parent terms: is a autosomal recessive disease; is a osteogenesis imperfecta
